Cell type: Microglia-derived tumor-associated macrophage(Mg-TAM), Brain, Glioblastoma
Species: Homo sapiens
Database: CellMarker 2.0
Papers: Single-cell profiling of myeloid cells in glioblastoma across species and disease stage reveals macrophage competition and specialization. Nature neuroscience 2021 (PMID 33782623)
Tissue: Brain
Condition: Glioblastoma

Marker genes (3):
- SCIN (scinderin): experiment (PMID 33782623)
- APOC2 (apolipoprotein C2): experiment (PMID 33782623)
- TMIGD3 (transmembrane and immunoglobulin domain containing 3): experiment (PMID 33782623)
